ANTKMT (Homo sapiens): relations recorded in curated interaction databases

ANTKMT interacts with AIRIM (IntAct/BioGRID) [PMID 32296183]; BAG6 (IntAct/BioGRID/HPRD) [PMID 16169070]; BANP (IntAct/BioGRID) [PMID 32296183]; CCDC24 (IntAct/BioGRID) [PMID 32296183]; CTNNA3 (IntAct) [PMID 32296183]; DTX2 (IntAct/BioGRID) [PMID 32296183]; EFCAB2 (IntAct/BioGRID) [PMID 32296183]; FANCL (IntAct/BioGRID) [PMID 32296183]; HAP1 (IntAct/BioGRID/HPRD) [PMID 16169070]; HDAC7 (IntAct/BioGRID) [PMID 32296183]; HGS (IntAct/BioGRID) [PMID 32296183]; IMMT (IntAct/BioGRID/HPRD) [PMID 16169070]; KAT5 (IntAct/BioGRID/HPRD) [PMID 16169070]; LUC7L (IntAct/BioGRID/HPRD) [PMID 16169070]; LUC7L2 (IntAct/BioGRID/HPRD) [PMID 16169070]; MEIS2 (IntAct/BioGRID) [PMID 32296183]; MGAT5B (BioGRID) [PMID 32296183]; MKRN3 (IntAct/BioGRID) [PMID 32296183]; PARVG (IntAct/BioGRID) [PMID 32296183]; PFN2 (IntAct/BioGRID/HPRD) [PMID 16169070]; PIK3R3 (IntAct/BioGRID) [PMID 32296183]; PPP1R16A (IntAct/BioGRID) [PMID 32296183]; SH3BGRL (BioGRID) [PMID 34870550]; SH3GL3 (IntAct/BioGRID/HPRD) [PMID 16169070]; TP53 (IntAct/BioGRID/HPRD) [PMID 16169070].
ANTKMT interacts with ZNF76 (IntAct/BioGRID) [PMID 32296183].